Organism: Saccharomyces cerevisiae S288C
Source: Alliance of Genome Resources disease annotations
Evidence codes: IEA electronic annotation

Associated genes (1):
- SSN2 (Ssn2p): implicated via orthology, IEA based on MED13 (Hsa)

Disease: autosomal dominant intellectual developmental disorder 61
An autosomal dominant intellectual developmental disorder characterized by global developmental delay apparent in infancy with mildly impaired intellectual development, expressive speech delay, and behavioral abnormalities, including autism spectrum disorder and attention deficit-hyperactivity disorder (ADHD) that has material basis in heterozygous mutation in the MED13 gene on chromosome 17q23.
Identifier: DOID:0061034
Synonyms: autosomal dominant mental retardation 61; intellectual developmental disorder 61; MRD61
Parent terms: is a autosomal dominant intellectual developmental disorder
